GO term: adenine transport
Species: Bos taurus
Database: Gene Ontology annotations
Description: The directed movement of adenine, 6-aminopurine, into, out of or within a cell, or between cells, by means of some agent such as a transporter or pore.
Identifier: GO:0015853
Synonyms: adenine transmembrane transport
Parent terms: is a purine nucleobase transport
Aspect: biological process
Evidence codes: IEA electronic annotation

Genes annotated directly (3):
- SLC29A2 (solute carrier family 29 member 2): involved in, IEA
- SLC43A3 (solute carrier family 43 member 3): involved in, IEA
- SLC29A1 (solute carrier family 29 member 1): involved in, IEA
